Set: ATPase regulator activity (GO:0060590)
Species: Caenorhabditis elegans
Database: WormEnrichr library GO Molecular Function 2018
Set type: genes annotated to a Gene Ontology molecular function

Genes (9):
C34C12.8 nkb-2 Y38E10A.22 nkb-3 dnj-21 mai-1 nkb-1 sti-1 mai-2
